Relations of Homo sapiens TBX5 in MSigDB transcription factor motif sets, through Pathway Commons

TBX5 has its expression controlled by AHR; ATP12A; BPTF; CBFA2T2; CBFA2T3; CDX2; CEBPA; E4F1; ESR1; ESRRA; FOXJ2; FOXO4; GATA1; GATA3; GATA6; HNF4A; HSF2; LMO2; MEIS1; PAX2; PAX4; POU3F1; RFX1; RUNX1; RUNX2.
TBX5 has its expression controlled by SMAD4; SP1; SRY; STAT1; TP53.